Organism: Mus musculus
Source: MSigDB 2026.2.Mm, Mammalian Phenotype Ontology

Members (7):
- Cav1 (caveolin 1, caveolae protein)
- Dmp1 (dentin matrix protein 1)
- Evc (EvC ciliary complex subunit 1)
- Gulo (gulonolactone (L-) oxidase)
- Phex (phosphate regulating endopeptidase homolog, X-linked)
- Rgn (regucalcin)
- Sik3 (SIK family kinase 3)

Set: MP_ABNORMAL_COSTOCHONDRAL_JOINT_MORPHOLOGY
any structural anomaly of the hyaline cartilaginous joint (synchondrosis) between each rib and its costal cartilage; the articulation is between the cup-shaped depression in the sternal end of a rib and the lateral end of a costal cartilage; the rib and its cartilage are firmly bound together by the continuity of the periosteum of the rib with the perichondrium of the cartilage; no movement normally occurs at these joints
Exact source: MP:0030876
